Relations of Homo sapiens GPM6A in MSigDB transcription factor motif sets, through Pathway Commons

GPM6A has its expression controlled by ATF2; CUX1; DBP; FOXA1; FOXA2; FOXF2; FOXO4; GATA1; GFI1; JUN; LEF1; MEIS1; NFIL3; NKX2-1; NR3C1; PAX6; POU2F1; POU3F1; POU3F2; REL; RELA; TEAD1; ZEB1; ZIC2.